# GO0060326 cell chemotaxis

Organism: Homo sapiens
Source: miEAA, miRWalk GO mature

microRNAs (47):
- hsa-let-7b-5p
- hsa-miR-1-3p
- hsa-miR-1226-3p
- hsa-miR-124-3p
- hsa-miR-125b-5p
- hsa-miR-132-3p
- hsa-miR-134-5p
- hsa-miR-140-5p
- hsa-miR-141-3p
- hsa-miR-146b-3p
- hsa-miR-146b-5p
- hsa-miR-149-5p
- hsa-miR-155-5p
- hsa-miR-16-5p
- hsa-miR-17-5p
- hsa-miR-181a-5p
- hsa-miR-181c-5p
- hsa-miR-186-5p
- hsa-miR-192-5p
- hsa-miR-193b-3p
- hsa-miR-200a-3p
- hsa-miR-200b-3p
- hsa-miR-200c-3p
- hsa-miR-21-5p
- hsa-miR-215-5p
- hsa-miR-221-3p
- hsa-miR-222-3p
- hsa-miR-224-5p
- hsa-miR-23b-3p
- hsa-miR-24-3p
- hsa-miR-26b-5p
- hsa-miR-330-5p
- hsa-miR-335-5p
- hsa-miR-339-5p
- hsa-miR-33a-5p
- hsa-miR-345-5p
- hsa-miR-34a-5p
- hsa-miR-374a-5p
- hsa-miR-429
- hsa-miR-615-3p
- hsa-miR-7-5p
- hsa-miR-744-5p
- hsa-miR-769-3p
- hsa-miR-802
- hsa-miR-9-5p
- hsa-miR-940
- hsa-miR-98-5p
